Gene set: MAP2K4
Organism: Homo sapiens
Source: Harmonizome dataset KEA Substrates of Kinases
Set type: kinase
Association: substrate-kinase associations from low-throughput or high-throughput phosphoproteomics data
Measurement: association by data aggregation
mitogen-activated protein kinase kinase 4. This gene encodes a member of the mitogen-activated protein kinase (MAPK) family. Members of this family act as an integration point for multiple biochemical signals and are involved in a wide variety of cellular processes such as proliferation, differentiation, transcription regulation, and development. They form a three-tiered signaling module composed of MAPKKKs, MAPKKs, and MAPKs. This protein is phosphorylated at serine and threonine residues by MAPKKKs and subsequently phosphorylates downstream MAPK targets at threonine and tyrosine residues. A similar protein in mouse has been reported to play a role in liver organogenesis. A pseudogene of this gene is located on the long arm of chromosome X. Alternative splicing results in multiple transcript variants. [provided by RefSeq, Jul 2013] (NCBI Entrez Gene Database, 6416)
Link: http://www.ncbi.nlm.nih.gov/gene/6416

Genes (10):
MAPK10, MAPK9, RXRA, MAP3K8, CFLAR, MAPK8, MAP2K4, MAPK14, MAPK8IP1, MAPK12
